virion attachment to host cell
Mus musculus, Gene Ontology annotations

The process by which a virion protein binds to molecules on the host cellular surface or host cell surface projection.

Identifier: GO:0019062
Synonyms: viral absorption
Parent terms: is a adhesion of symbiont to host cell; part of viral life cycle
Child terms with annotated genes: receptor-mediated virion attachment to host cell (5); coreceptor-mediated virion attachment to host cell (1)
Aspect: biological process
Evidence codes: IEA electronic annotation; ISO sequence orthology

Genes annotated directly (3):
- Hsp90ab1 (heat shock protein 90 alpha (cytosolic), class B member 1): involved in, IEA
- Zdhhc20 (zinc finger, DHHC domain containing 20): acts upstream of or within, ISO
- Zdhhc9 (zinc finger, DHHC domain containing 9): acts upstream of or within, ISO

Further genes annotated to more specific terms (6):
Ace2, Gas6, Icam1, Lrrc15, Nectin2, Tmprss2
